D-xylulose 5-phosphate biosynthetic process
Homo sapiens, Gene Ontology annotations

The chemical reactions and pathways resulting in the formation of D-xylulose 5-phosphate.

Identifier: GO:1901159
Synonyms: xylulose 5-phosphate anabolism; xylulose 5-phosphate biosynthesis; xylulose 5-phosphate formation; xylulose 5-phosphate synthesis
Parent terms: is a D-xylulose 5-phosphate metabolic process; is a organophosphate biosynthetic process; is a carbohydrate derivative biosynthetic process
Aspect: biological process
Evidence codes: IEA electronic annotation

Genes annotated directly (1):
- TKT (transketolase): involved in, IEA
